Organism: Homo sapiens
Source: Harmonizome dataset BioGPS Cell Line Gene Expression Profiles
Set type: cell line
Association: gene-cell line associations by differential expression of gene across cell lines
Measurement: gene expression by microarray

High expression (596):
HPSE ATPAF2 TRADD AOX1 ARHGAP28 SLC38A4 EPN2 CDA DRG2 ENOX1 RARG HERC4 SLITRK5 ATG7 FOXN2 SECTM1 B9D1 AKAP10 CIDEA WDR70 NCOR1 PLAC8 PEMT STON1 CHRDL1
GID4 MYO16 CRELD1 CAVIN2 FBLN2 HOXB2 EIF6 SPTLC1 NPR1 OR2S2 HYI APPL2 USP4 NPEPPS PRPSAP2 COG4 FLII MGMT PINK1 STK25 ECI2 MBOAT2 GAS6 PPP4R1 DAP
OXTR FZD2 TLE1 TMEM14B AMFR SLC16A7 ZFP37 LIPA RGS10 NETO2 LITAF TRNAU1AP WDR44 NAGPA VCL NOL3 DHX38 ELP4 ECM1 ANKRD26 CGREF1 CLDN11 PCDHB6 BTN3A1 HSD17B14
PRR5L ADA2 ZFYVE9 OSGEPL1 ST6GALNAC4 THSD4 ARTN BMP5 SERPINB7 KRT33B DYSF KLF3 LIMD1 THOC6 B4GALT5 N4BP1 LOC440434 CIAO2B IFT140 HOXB5 CLIC4 ZNF185 ALDH4A1 ATP5MC2 DUSP11
CDKN2A RBM7 CARHSP1 NMT2 STK4 MAPK7 MATN2 KCTD20 PDCL MICU1 EIF3F SNX17 FHOD1 DMD TBC1D5 RBL2 NELFE RAD23B SDC4 MRPL33 HCFC1R1 BTD DALRD3 AKIP1 CHST7
SLC4A1AP LEPROT TKT PFDN5 MED20 MAEA IGFBP6 CAPNS1 TRIM58 MXRA8 RNPEP TOP3A FGF12 GPC1 ITGA4 GIT2 RUBCN ZNF816 FGFBP1 S1PR1 GRIN2A MAGEA4 PCDHB13 LRRC23 SLC47A1
RBMS3 HOXB13 STXBP6 ADGRB2 MELTF MSLN HSD17B1 TMEM35A KCNMA1 HCFC2 CREB3L1 TTC23 CLIP3 LRRC42 ZSCAN26 XYLT2 NME3 PTPRF NDUFAF3 CDKN2B SPOP CZIB SOCS5 EHD3 MPRIP
TMEM43 RRAS ANPEP RXRB PDK2 LIMA1 ZMYM3 COPS3 RHOA BNIP3 ARHGAP17 MBNL2 TRIO CDC27 PLPP1 UCP2 CAMK1 COMMD9 FGD6 ME3 ERBIN ALAD CRIPT CREB1 DNM1
DNASE1L1 IFITM2 AP1G1 EHD2 BTN3A3 ETHE1 FAM114A2 NFYB TTC33 STAC MED9 EVA1B ZNF415 EPHA4 TMEM40 NAP1L2 NR5A2 GCNT2 DHODH CCR10 GPRASP3 ABL2 BST1 ZNF614 CYP24A1
DDO CPLANE1 PSG1 ENG SH2D4A NXT2 PGK1 MED14 PHKB MFAP5 ENO1 LAMB2 EFHC1 DNAJA2 LETMD1 ROGDI EDEM2 TAF1B NUDT21 NR3C1 UAP1 SLC5A3 VPS33A SREBF1 BCL7C
SRCAP CDK7 TRAK1 PDK1 TMSB10 AXL BAD TAF10 GM2A TMEM187 PXN FEZ2 CACNB3 LARP4B LRRC2 TNS2 SPTAN1 PPME1 C1QL1 ERBB3 TXNRD3 GLG1 CT55 MME GALK1
KRT34 GPRASP1 PSG6 GATA3 PDPR KRT33A ABCB8 SUOX CDH10 KCTD14 HSPA1L CD40 CDKAL1 SUCLG2 SNTA1 TFPI KIF18A CHRNB1 PLAT CEP250 PTPRJ ZNF23 ZNF286A MYL6B LANCL1
SPCS3 BCKDK TBKBP1 EGFR RAMP1 FADS3 DHX57 SNAP29 CUL4B EFEMP1 MON1B TTC27 PPL SHMT1 SRGN SPTLC2 C4BPB RNF123 EXOC3 TSPAN31 GTF2H4 KRABD4 NSF NF2 GLRB
GRK5 RPSA BMPR2 TMEM160 BTN3A2 ERCC2 ANO10 TMEM231 APBB1 DXO HEMK1 CUTC ASAP3 ASXL1 ITFG1 ILK SERPINB6 CYBRD1 CBX1 NME4 PRKAG2 MEST ECHDC2 UBA7 STAT3
NDRG4 TMCO6 CTC1 RASIP1 DOP1B FER GIPC2 NMNAT2 OLFML2B TOM1L2 ST6GALNAC5 PCDHB3 FCGRT FPGS CPA4 SDHA CRKL LEPR AP2A2 UBXN4 CAVIN1 GABARAPL2 HOXB6 HOXB7 TWF1
EFHD2 RIN3 PRKCA EIF2B4 GLYR1 ENPP4 ARMCX6 NLGN4X DAG1 NUDT13 ATG14 RUSF1 PLD1 CASP8 SEMA4F TMOD3 APBB2 WHR1 TAPBP QARS PLEKHM2 PRCP TRAF6 LXN DVL2
DCTN1 OSMR CALCOCO2 RIPOR1 CYB5A CERT1 MYCL ZNF268 SUMO1 CDC42EP3 ZNF143 TFE3 ARHGEF12 RAB5B GGCX CASP9 SORBS3 C12orf43 SLC22A4 PAK2 FAM117A GLE1 VPS35 SLC9A5 MPV17
CTDSP2 FADS2 CALM3 PSMD13 SLC22A5 DDX19A PRKCZ COLEC12 CDKN1C CHM WNT5B PSG3 SLC22A17 HLX SLC16A2 ZFPM2 ZNF177 APBB1IP SLC68A1 LIFR CAV2 RTF2 METTL22 PNPO EHBP1
RASSF7 FAT4 CCDC186 ARID4A HIPK3 ADORA2B UBE3B ARL1 ITGA6 TFAP2A CLIP1 PCLO DST GNS PALS1 PCIF1 NAA11 PEX2 CUL7 IFITM3 GCK GALT CES2 FTO QPRT
DLK2 VAC14 OS9 RPL12 PTPN1 MRPS10 SSR3 BBS9 EFEMP2 UBE2Z MOB1A CIZ1 MAP3K12 MLF1 LDLR NABP1 BAG6 ZER1 TMEM14A C3orf18 HPCAL1 STK38 PRR16 PRPS1 ZNF702P
CNN1 PSG5 FNDC4 SERPING1 OSER1 MYL12B MVP PAX6 PRIM2 PPP1R3C H2BC9 SNF8 CCDC106 DUS2 ANXA2P3 PSMA1 PBX2 SUSD5 ZDHHC3 ATP8B2 DDX28 IP6K2 RNF5 TUBB6 TUFT1
CIAPIN1 MYOF SERINC3 SCD H2BC5 NR2F2 PLIN3 DYRK2 LYRM4 PTEN CHMP1B DGCR2 SLC2A4RG PIP5K1A RTN2 TXNRD2 MAGEA5P FJX1 CDH12 ATP6V1E1 QRICH1 ATP2A1 TRMT112 EAPP SHC1
HRH1 ERGIC3 SLC25A1 SLC38A2 GLT8D1 ZSCAN18 KLHL22 ZKSCAN4 SIX1 SFRP1 SEPTIN6 SEMA3B NRG1 UCKL1 AK1 MTMR12 TXNRD1 CPNE1 BEX3 WARS2 RBMS2 GNAI2 DKK3 ARSB CFLAR
UQCC1 SPATS2 MINDY1 ILRUN ADM CETN2 SP1 SCN9A TOX4 PNPLA4 SMG9 NBR1 PLK2 RAB23 MYH9 UGCG SLC35A2 GLTP DDX47 ARMCX1 MBOAT7

Low expression (647):
PAX5, HLCS, TMBIM6, LRPAP1, PIDD1, RBM10, CHST8, SLIT3, USP10, COX4I1, SAFB2, SEC16A, ZXDC, RBM41, EMC8, NMB, SPG7, CRMP1, AQP6, PANK2, MAGEF1, MRM1, FOXH1, ENTR1, PRR4,
CD177, MIEF1, PNMA3, ZNF611, KLHL18, HSBP1, ST3GAL1, IDH3A, PSEN2, CYCS, PDPK1, RAD51C, ATF4, HECW1, YRDC, OSBPL10, SLC2A9, CYP4F2, RMDN3, PCGF3, TCF25, EIF1, BSPRY, CMPK1, TRAPPC10,
FCGBP, POLR1B, TOR1A, PRMT2IP, GOSR1, TOE1, SNX4, SUSD6, TAF1C, RPAP2, SMURF1, UBE2G2, IQCE, CHRND, TST, ZNF142, S1PR4, FMOD, RRS1, SH2B1, C9orf78, NCBP3, ZNF721, BMP7, CAMSAP1,
FLJ42627, DLG3, FBXW12, PLEKHG3, IPPK, HNRNPAB, TRGV5, C2CD2L, ATP5PF, EEF2, LZTS1, BRF1, ACTR3B, KLF13, PRDM2, RNF4, GGT1, DAPP1, PRPF39, ANAPC13, CDK8, TCTA, TLK2, PRKACB, CDC16,
COX11, ORC5, CHST5, ZNF337, TBX2, DOC2B, ZNF276, TRMU, NIPA2, MKKS, SMARCA2, USP16, ARHGEF28, KANSL3, AKIRIN1, TIPIN, ZMPSTE24, ENTREP1, INKA2, PDE4A, PLA2G10, SPEF1, SRSF1, CDK10, SFI1,
PTCD1, SPN, ADO, SRPRB, SLC7A5, TNNT3, RFX7, APBA3, TIMM13, PUM3, ZNF3, AVL9, PKD1, KLHL36, ZBED4, CDKN1A, EIF4H, ASB6, PER2, ARGLU1, FBXO9, CA7, PDE4C, TASP1, MED22,
PSMG1, AGL, PDSS2, LILRB1, MPST, SMC5, NDUFA6, NFATC4, DNAJC2, HAUS2, MMD, PHGDH, TRBC1, CLBA1, MTDH, PIEZO1, MAP3K9, LUC7L3, PRR11, C1orf216, MAST4, RCL1, SLC3A2, PAXBP1, PLXNA1,
OR1F1, MAS1, LOC399491, POM121, UBE3A, AMD1, AOPEP, HMGXB3, DET1, SPATA2L, SPRING1, GTF3C5, PITPNB, LIG3, ATF6, GARS1, DLD, BANP, DGCR8, C5, WDR73, PODNL1, PTRH2, CHMP1A, SNAPC3,
INTS5, ANKRD11, PMS2P2, UBOX5, KLHDC4, SLC25A10, BAZ1B, ISCA1, CEP170B, HSPD1, VDR, KYAT3, CDH5, PPIP5K1, STRAP, GRB10, GAK, GGA3, U2AF1, SLC12A9, SAT1, FANCA, TYW1, GSE1, DUSP26,
PPP1R13B, SVIL, RWDD3, DDX52, GLA, CPAP, ATP6V1H, RASSF2, CIRBP, KCTD7, XBP1, RPS6KB1, FHOD3, CHAC1, MAPK6, GPRC5C, NXT1, NDRG2, CHST2, MAP3K20, PMS2P5, ICMT, SLC1A7, RGP1, AIMP2,
RHBDD3, MBTPS1, DBT, SETD1B, ASNS, SUGP2, IFRD1, HSPA8, ZNF324B, CDON, LYPLA1, C11orf24, PDE7B, NUDT2, SRSF11, SLC25A13, TMPRSS5, CEPT1, MIOS, HERC2, AEN, E2F1, CNIH3, ZNF710, ZNF862,
MTERF1, BRCA1, FBXL14, PYROXD1, PSMC3IP, KBTBD2, ALG5, SEC61B, HOXC11, PTP4A1, TRMO, SRGAP2, ARID5B, ZC3H4, LOC100505650, BRD1, COQ4, MTMR6, HAUS3, HCN2, AP5S1, PTS, TBL2, KCTD3, PMS2P1,
DDX39A, QTRT2, CHERP, EIF5, GGNBP2, CRYBB2P1, PLXNB2, ATP10B, DBR1, PKD1P1, CACNG1, MCM3AP-AS1, ASB1, RPS6KA2, DYRK1B, ASNSD1, DUS1L, MAP1LC3B, CLTC, NOP14, CLCF1, PEX11A, FASTKD1, MARK2, HPS4,
HUNK, DESI1, GPR107, PCMT1, TRIB3, ABHD11, ALPK1, GALNT1, LRP8, RAPGEF1, FNTA, CYTH4, MUC6, SLC25A4, PILRB, KAZALD1, XRCC3, CMC2, MYLIP, EP300, ACOT11, TNPO3, MAPT, SRSF2, SLC19A2,
GOLGA8A, SETX, TBC1D2B, FAM168B, LCMT2, CBLL1, MAP2K7, GINS2, SLC23A2, ZNF207, DTX2P1-UPK3BP1-PMS2P11, NSD1, MRPL3, DNAJC3, SLC39A8, MTF2, BCL7B, PIGC, LOC155060, NSUN5P1, LUC7L, DDRGK1, MAFG, RFK, SEC23B,
MAP2K6, CCDC25, FEM1B, KPNA1, NSG1, ZNF160, LRRC17, MTHFSD, OSBPL2, NECAP1, ZDHHC14, DRG1, PIAS4, IER2, DMTF1, JMJD6, IQCB1, PTPN6, PPM1A, RANBP3, EXD3, NOL9, SLC25A14, SMOX, ZBTB24,
ZDHHC6, ENTPD6, BUD31, ATF5, CSPP1, STAG3L1, TRAPPC2L, H2AZ1, UPK3B, TCP1, INPP5E, LETM1, MEPCE, RARRES1, ZNF587, TRIM52, NSMAF, UBXN2B, ULBP2, MAVS, NAA35, CSK, SKA1, RBM26, CAPN3,
NOP2, TTLL12, DDX11, NFX1, LONP1, ZMAT3, NARS1, DBF4, SIK2, TBC1D8, POLR2J, TRAF3, SSX2IP, PDCD2, NUP50, APOA1, CHKA, SNRPB2, TBXAS1, MDH2, STARD7, SEMA4D, PTN, TRPM2, ZC3HAV1,
COL9A2, ACHE, RCBTB2, ABHD3, TUBGCP3, SCRIB, RANBP6, AKAP8, NOL12, RPL13, FIRRM, DUS4L, AAGAB, ATG4A, RNF126, APBA2, MRM2, DOLPP1, SLC35G2, SH3BP2, SOX21, MINK1, HNRNPDL, EPS8L1, SEC62,
MYCBP2, HR, TM7SF3, CCT6A, CHCHD3, EZH2, DNASE1L3, UBA5, BMX, RCE1, LRIG1, SH3BP1, NRG2, CYREN, SLC35E1, AP3M2, GSTT2, PTP4A3, PCK2, LCAT, PSMD12, TMEM87A, MSC, LOC100129361, CCNJ,
AKAP9, GSTZ1, COX5A, QPCTL, DNM2, UBAP2, STYXL1, CXADR, SERBP1, MACO1, HBEGF, HSPA9, CARMIL1, ATP13A1, WBP11, AP5M1, PMEPA1, REPIN1, SLCO2B1, LTBP1, TCF7, TNFRSF21, SNRPD1, PWP2, SRP19,
NLRX1, TONSL, CHAF1B, POLR3F, SON, GRIN2C, DZIP3, DSCC1, NAA50, ATP1B3, DGKG, C3AR1, TFRC, S100A14, TMEM140, MYNN, MVB12B, ATMIN, GATA1, PSMD14, PIGH, YTHDF2, R3HDM1, GGA1, GNL2,
SEC63, POMT1, PECAM1, SEC31B, TIMM17A, KRI1, MS4A5, ITPKB, SLTM, USE1, CABIN1, JAG1, VAPB, SAYSD1, PLOD3, SH3YL1, WSB1, ABCA11P, RBBP8, TEX28, ACTA2, RXRA, ARMC8, TMEM127, KIF16B,
GATAD2A, TARDBP, KIF13B, TSHB, AP3D1, CD48, NINJ1, ELOA, GBX1, PSAT1, SLAMF7, PKNOX1, NUCLEOLIN, TADA2A, ACSL1, MSANTD2, ID2, OR7A5, VEGFA, CAMTA1, POMP, GGCT, KLK1, RABGGTB, RSPH6A,
NUP58, ST7, ECPAS, CHORDC1, ATP2B1, MTF1, TRAPPC14, RSRP1, EIF2S2, PHF20L1, AGO2, MED23, UBE2V2, REM1, PIGO, LRRFIP1, RTCA, IBTK, ABHD2, SLC8A2, RINT1, VCPKMT, ISG20L2, AIMP1, TTF1,
ZNF271P, C3orf52, FLRT3, BGN, TLX1, SFPQ, ATP6V0B, RRP15, SYPL1, CEBPG, CFH, SSTR5, TGS1, ARL5A, CALD1, ACADS, DICER1, NOX5, TMPRSS4, TSPYL4, UNC119, HOOK2

Gene list: SN12C
Human renal cell carcinoma cell line. (BRENDA Tissue and Enzyme Source Ontology, BTO_0004221)
